Organism: Rattus norvegicus
Source: Alliance of Genome Resources disease annotations
Evidence codes: IEA electronic annotation

Associated genes (1):
- Pex10 (peroxisomal biogenesis factor 10): implicated via orthology, IEA based on PEX10 (Hsa)

Disease: peroxisome biogenesis disorder 6A
A Zellweger syndrome that has material basis in homozygous or compound heterozygous mutation in the PEX10 gene on chromosome 1p36.
Identifier: DOID:0080481
Synonyms: PBD6A; Peroxisome Biogenesis Disorder 6A (Zellweger)
Parent terms: is a peroxisomal biogenesis disorder; is a Zellweger syndrome
